Ovarian steroidogenesis
Mus musculus, miEAA, KEGG mature

microRNAs (82):
mmu-let-7b-5p, mmu-miR-101a-3p, mmu-miR-124-3p, mmu-miR-125a-3p, mmu-miR-129-5p, mmu-miR-133a-3p, mmu-miR-136-5p, mmu-miR-142a-3p, mmu-miR-149-5p, mmu-miR-15a-5p, mmu-miR-181a-5p, mmu-miR-182-5p, mmu-miR-187-3p, mmu-miR-1896, mmu-miR-1897-5p, mmu-miR-18a-5p, mmu-miR-1941-5p, mmu-miR-1955-5p, mmu-miR-1960, mmu-miR-19b-3p, mmu-miR-1a-3p, mmu-miR-207, mmu-miR-210-3p, mmu-miR-223-3p, mmu-miR-24-3p,
mmu-miR-26a-5p, mmu-miR-26b-5p, mmu-miR-296-3p, mmu-miR-297a-5p, mmu-miR-298-5p, mmu-miR-29a-3p, mmu-miR-29b-3p, mmu-miR-301b-3p, mmu-miR-3064-5p, mmu-miR-3065-5p, mmu-miR-3072-3p, mmu-miR-3085-3p, mmu-miR-3090-3p, mmu-miR-3090-5p, mmu-miR-3097-3p, mmu-miR-3098-3p, mmu-miR-30e-5p, mmu-miR-324-3p, mmu-miR-325-3p, mmu-miR-329-3p, mmu-miR-335-3p, mmu-miR-345-3p, mmu-miR-346-3p, mmu-miR-346-5p, mmu-miR-3473c,
mmu-miR-3473d, mmu-miR-34b-5p, mmu-miR-362-3p, mmu-miR-362-5p, mmu-miR-370-3p, mmu-miR-3965, mmu-miR-466d-5p, mmu-miR-466f, mmu-miR-466h-5p, mmu-miR-466i-3p, mmu-miR-466i-5p, mmu-miR-466j, mmu-miR-466k, mmu-miR-466l-5p, mmu-miR-466m-5p, mmu-miR-466n-5p, mmu-miR-494-3p, mmu-miR-503-5p, mmu-miR-5046, mmu-miR-664-3p, mmu-miR-669g, mmu-miR-669m-5p, mmu-miR-674-5p, mmu-miR-683, mmu-miR-698-3p,
mmu-miR-709, mmu-miR-717, mmu-miR-741-3p, mmu-miR-758-3p, mmu-miR-7b-5p, mmu-miR-9-5p, mmu-miR-96-3p
